Gene set: PMC9010035-Table2.XLSX-up Sample 3 Vs Sample 0-Unnamed 1
Species: Homo sapiens
Database: Enrichr library Rummagene signatures
Study: PMC9010035
Set type: gene sets mined from supplementary tables of open-access papers
Resource: https://rummagene.com/

Labelled up (148):
- TIMM8B (translocase of inner mitochondrial membrane 8 homolog B)
- PALM2AKAP2 (PALM2 and AKAP2 fusion)
- ASNS (asparagine synthetase (glutamine-hydrolyzing))
- GARIN1A (golgi associated RAB2 interactor 1A)
- MKI67 (marker of proliferation Ki-67)
- IL4R (interleukin 4 receptor)
- NIBAN2 (niban apoptosis regulator 2)
- AGPAT5 (1-acylglycerol-3-phosphate O-acyltransferase 5)
- CYB561D1 (cytochrome b561 family member D1)
- SCAMP5 (secretory carrier membrane protein 5)
- TMEM184B (transmembrane protein 184B)
- ACTR2 (actin related protein 2)
- TMED2 (transmembrane p24 trafficking protein 2)
- TCF19 (transcription factor 19)
- CANX (calnexin)
- COL11A1 (collagen type XI alpha 1 chain)
- ZNF286A (zinc finger protein 286A)
- HJURP (Holliday junction recognition protein)
- TMEM164 (transmembrane protein 164)
- FUNDC1 (FUN14 domain containing 1)
- XIAP (X-linked inhibitor of apoptosis)
- CHAC1 (ChaC glutathione specific gamma-glutamylcyclotransferase 1)
- NAA50 (N-alpha-acetyltransferase 50, NatE catalytic subunit)
- M6PR (mannose-6-phosphate receptor, cation dependent)
- CGB1 (chorionic gonadotropin subunit beta 1)
- AKAP12 (A-kinase anchoring protein 12)
- CST6 (cystatin E/M)
- CGB2 (chorionic gonadotropin subunit beta 2)
- AGO3 (argonaute RISC catalytic component 3)
- VMO1 (vitelline membrane outer layer 1 homolog)
- SLC16A1 (solute carrier family 16 member 1)
- POLDIP3 (DNA polymerase delta interacting protein 3)
- IER2 (immediate early response 2)
- BGN (biglycan)
- PID1 (phosphotyrosine interaction domain containing 1)
- CGB8 (chorionic gonadotropin subunit beta 8)
- SH3BP5L (SH3 binding domain protein 5 like)
- BZW1 (basic leucine zipper and W2 domains 1)
- RNF182 (ring finger protein 182)
- BIRC8 (baculoviral IAP repeat containing 8)
- NSRP1 (nuclear speckle splicing regulatory protein 1)
- NUP50 (nucleoporin 50)
- SSH1 (slingshot protein phosphatase 1)
- PSAT1 (phosphoserine aminotransferase 1)
- TRIM52 (tripartite motif containing 52)
- RASA4B (RAS p21 protein activator 4B)
- CGB3 (chorionic gonadotropin subunit beta 3)
- ZNF791 (zinc finger protein 791)
- AMACR (alpha-methylacyl-CoA racemase)
- TMOD2 (tropomodulin 2)
- SLC6A6 (solute carrier family 6 member 6)
- PEX10 (peroxisomal biogenesis factor 10)
- CLTA (clathrin light chain A)
- SLC7A11 (solute carrier family 7 member 11)
- CDV3 (CDV3 homolog)
- RCAN2 (regulator of calcineurin 2)
- PGM3 (phosphoglucomutase 3)
- F3 (coagulation factor III, tissue factor)
- DNAJC9 (DnaJ heat shock protein family (Hsp40) member C9)
- CCDC117 (coiled-coil domain containing 117)
- ZNF579 (zinc finger protein 579)
- ARCN1 (archain 1 coat protein complex I subunit delta)
- SLC39A9 (solute carrier family 39 member 9)
- LCLAT1 (lysocardiolipin acyltransferase 1)
- VMA12 (vacuolar ATPase assembly factor VMA12)
- SH3BP1 (SH3 domain binding protein 1)
- APH1B (aph-1B gamma-secretase subunit)
- PVR (PVR cell adhesion molecule)
- MAPRE2 (microtubule associated protein RP/EB family member 2)
- SERTAD3 (SERTA domain containing 3)
- RAD54L2 (RAD54 like 2)
- SMG8 (SMG8 nonsense mediated mRNA decay factor)
- YWHAH (tyrosine 3-monooxygenase/tryptophan 5-monooxygenase activation protein eta)
- CCNQ (cyclin Q)
- KNSTRN (kinetochore localized astrin (SPAG5) binding protein)
- CDK19 (cyclin dependent kinase 19)
- DHFR (dihydrofolate reductase)
- GOLM2 (golgi membrane protein 2)
- TEN1 (TEN1 subunit of CST complex)
- MRPS35 (mitochondrial ribosomal protein S35)
- RNMT (RNA guanine-7 methyltransferase)
- MPZL1 (myelin protein zero like 1)
- SKA1 (spindle and kinetochore associated complex subunit 1)
- PWP2 (PWP2 small subunit processome component)
- RASA4 (RAS p21 protein activator 4)
- DNAJC14 (DnaJ heat shock protein family (Hsp40) member C14)
- IRAK4 (interleukin 1 receptor associated kinase 4)
- ZNF263 (zinc finger protein 263)
- ARFIP1 (ARF interacting protein 1)
- TSC22D3 (TSC22 domain family member 3)
- SOCS6 (suppressor of cytokine signaling 6)
- LDHA (lactate dehydrogenase A)
- MRAS (muscle RAS oncogene homolog)
- ZNF880 (zinc finger protein 880)
- TPD52L2 (TPD52 like 2)
- TRIM34 (tripartite motif containing 34)
- INSIG1 (insulin induced gene 1)
- MMACHC (metabolism of cobalamin associated C)
- ZNF48 (zinc finger protein 48)
- PTP4A1 (protein tyrosine phosphatase 4A1)
- CAPZA1 (capping actin protein of muscle Z-line subunit alpha 1)
- MTHFD2 (methylenetetrahydrofolate dehydrogenase (NADP+ dependent) 2, methenyltetrahydrofolate cyclohydrolase)
- EEIG1 (estrogen-induced osteoclastogenesis regulator 1)
- LHB (luteinizing hormone subunit beta)
- MAPK1IP1L (mitogen-activated protein kinase 1 interacting protein 1 like)
- PLAGL1 (PLAG1 like zinc finger 1)
- EEF1AKMT3 (EEF1A lysine methyltransferase 3)
- UPF3A (UPF3A regulator of nonsense mediated mRNA decay)
- TGIF2 (TGFB induced factor homeobox 2)
- TNNC2 (troponin C2, fast skeletal type)
- ARPC5 (actin related protein 2/3 complex subunit 5)
- KLHL26 (kelch like family member 26)
- RAD51AP1 (RAD51 associated protein 1)
- ZFP1 (ZFP1 zinc finger protein)
- SLC7A5 (solute carrier family 7 member 5)
- FIGNL1 (fidgetin like 1)
- RAD50 (RAD50 double strand break repair protein)
- JPT2 (Jupiter microtubule associated homolog 2)
- TMEM177 (transmembrane protein 177)
- MXD1 (MAX dimerization protein 1)
- PLEKHB2 (pleckstrin homology domain containing B2)
- FAM217B (family with sequence similarity 217 member B)
- PRR5L (proline rich 5 like)
- PAQR8 (progestin and adipoQ receptor family member 8)
- GCNT1 (glucosaminyl (N-acetyl) transferase 1)
- DHFR2 (dihydrofolate reductase 2)
- CALD1 (caldesmon 1)
- RGS4 (regulator of G protein signaling 4)
- MC1R (melanocortin 1 receptor)
- PRKACA (protein kinase cAMP-activated catalytic subunit alpha)
- PEG10 (paternally expressed 10)
- MPST (mercaptopyruvate sulfurtransferase)
- RHNO1 (RAD9-HUS1-RAD1 interacting nuclear orphan 1)
- CIPC (CLOCK interacting pacemaker)
- ZNF473 (zinc finger protein 473)
- EEF1G (eukaryotic translation elongation factor 1 gamma)
- CGB5 (chorionic gonadotropin subunit beta 5)
- ZNF286B (zinc finger protein 286B (pseudogene))
- CEP57 (centrosomal protein 57)
- GRAMD2B (GRAM domain containing 2B)
- SLC48A1 (solute carrier family 48 member 1)
- GNG8 (G protein subunit gamma 8)
- GRPEL2 (GrpE like 2, mitochondrial)
- RPL7L1 (ribosomal protein L7 like 1)
- ADM2 (adrenomedullin 2)
- CGB7 (chorionic gonadotropin subunit beta 7)
- ZDHHC18 (zDHHC palmitoyltransferase 18)
- BDKRB2 (bradykinin receptor B2)
